Organism: Homo sapiens
Source: ChEA3 tissue library, liver
Content: genes co-expressed with the factor in samples of this tissue

Co-expressed genes (300):
CDRT15P2, ISM1, PCSK2, DMP1, CACNA1I, MEPE, KRTAP6-2, SPRR2D, PANX3, RP11-627D16.2, LAMP5, SPRR2C, AC072052.7, IBSP, OR7E154P, KLKP1, BNIP3P41, RP11-304F15.5, ROBO3, SPOCK3, PTX4, LIPI, LORICRIN, CCNQP3, CTD-2367A17.1,
TMSB4XP8, RP11-124G5.2, SOST, LEF1, SMAD6, COL11A2, GABRA4, RP11-375A20.1, AC000041.10, RIPPLY2, CLEC4GP1, RASL11B, AC016727.3, KLK2, RP11-973N13.5, CELF3, CHSY1, UBTFL8, PGM5, VSIG8, CIMIP2B, ARHGAP1, BRF2, AC013403.13, CH17-164J11.1,
SP7, KLK15, INSC, CYP4F34P, RP11-458I4.2, CADPS, RP11-330M2.3, WFIKKN2, MUCL1, RP11-216M21.4, FIBIN, LRRC3B, C1QTNF7, RIIAD1, DCHS2, CD8B2, CTNNA2, RAB28P1, GABRA1, OGN, ANTXR1, RPS26P2, ELN, RP1-140J1.4, CTD-2651B20.2,
OPN1LW, CYP4F35P, GRM3, OR7E157P, GEM, RP11-788A1.1, AC098831.4, RP11-413E1.2, ASTN1, TXLNB, SLC7A8, LRRC4C, WBP1LP7, CTD-3074O7.7, RP11-335L23.2, ATG13, LAMC3, APCDD1, CDRT15L2, STMN4, CNR1, RP11-19N8.3, PCDHB15, PDZRN3, DKK2,
RP11-216P6.2, CYTH3, RP11-261B23.1, BRINP1, BSNDP2, DDX24, KCNH5, ASPN, LIX1, ZBTB7C, GAPDHP48, PNOC, RP11-887P2.3, IGHV3-29, CTD-2224J9.4, GRID2IP, ATN1, FAM90A20, HMGN1P13, TMEM132C, RP11-597M17.3, COX5BP7, TWIST1, IFITM5, PLPP1,
MMP20, ECEL1, DEPP1, ASCL5, FGF20, RP11-374M1.9, SYNDIG1, VIT, LL0XNC01-16G2.1, CREB3L1, OR7E136P, ATP5PBP5, DAZ4, ABCD1P3, AC005363.9, OBP2B, LRP4, RXFP3, COPS8P2, OR10H5, CSMD2, RP11-507J18.1, LRRTM1, COL15A1, ABCC8,
RP11-1037D22.1, DPPA3P1, RP11-54D18.2, RP11-1315F8.2, KDM4E, RP11-479A21.1, LHFPL1, RP11-111F16.2, DSPP, RP11-137L10.5, BCL2L2, RP11-290D2.5, SGCG, UAP1L1, CCDC178, EXOSC3P2, RP3-389A20.5, CKMT2, ECEL1P1, LELP1, LYZL2, RFTN2, JAM2, PHF21A, GLI1,
AMD1P1, SDHDP6, SMARCE1P5, ZNF12, MAN1B1, RP11-211N8.6, EPHA6, ALDH1A3, LRRC74A, MAP6, CABP1, NR2E1, C11orf96, TMEM119, EFCAB7, ADARB1, RP11-803B1.3, RP11-215A19.2, KRTAP6-3, C2CD2, PRSS56, RP11-8L8.1, UNC5C, METTL16, ABR,
PAFAH1B1, UCP3, RPL12P30, RNF10P1, CHRNA3, HTR1F, NKX6-1, FAM27B, ZFP37, SCARA5, AC007560.1, KLK4, GPC4, CFAP144, CALN1, GXYLT1P2, SPRY1, RP11-4K3__A.3, NOX5, TMEFF2, YWHAE, SYNPO2, OSCP1, NTMT2, FNDC1,
ABCA11P, SOSTDC1, MADD, HRC, ATF4, JAKMIP3, TG, WIF1, TARS3, CYSLTR2, RP5-1115A15.2, MSANTD2, DDX17, PABPC4L, FAM90A11, KLF9, RBFOX2, LCA5, CHST1, RBFOX1, KAZN, GDF1, RP11-187C18.3, IQCK, FIBCD1,
ATP6V1C1, ZNF514, MXRA8, RP11-613E4.4, NFYC, PTPDC1, ZFAND5, GABPB1, FGF22, CBX6, MYO1C, TAF9P3, C11orf58, OXCT2P1, HIC1, CSNK1E, LRRC10B, RP11-175B9.3, PHF1, THRAP3, IRAG1, SNRPCP8, AC079781.7, RP11-168A11.4, MPPED2,
ETV5, AHCYP3, LAMA2, RP4-614C10.1, MYH7B, AC074141.1, RP11-611L7.2, CD8B, ECRG4, TCF23, TSPAN5, AC011816.1, PLCB4, PRDM11, MICOS10-NBL1, STK32A, TMEM184B, ST8SIA2, RP11-12A20.4, RP11-308N19.5, COX4I2, DPP7, RIMS3, AC139103.1, KIDINS220

Transcription factor: ALX4 (ALX homeobox 4)
